# GOBP_POSITIVE_REGULATION_OF_TRANSMEMBRANE_TRANSPORT

Organism: Mus musculus
Source: MSigDB 2026.2.Mm, GO biological process

positive regulation of transmembrane transport

Members (258):
Rasa1 Fgf21 P2rx4 Kcne3 Nr4a3 Ager Hcn1 Insr Atpsckmt P2rx1 Coa8 Akap5 Gh Nlgn3 Kcne5 Atp1b1 Kcnj11 F2 Akap7 Ppp3cc Slc26a9 Stimate Edn3 Lrrc55 Reln
Kcne2 Scn1b Cd19 Aoc3 Ptgdr2 Fgf13 Pirt Fgf15 Rgn Cxcr3 C2cd5 Fxyd4 Gsto1 Adrb1 Atp1b2 Lcn2 Smim43 Fxyd7 Tert Psen1 Mfn2 Plp1 Ak1 Gjc2 Ins1
Nos1 G6pdx Bdkrb1 Heph Pth Ffar1 Ppp3r1 Atp1b3 Asic2 Acsl6 Kcna1 Pim1 Gpr39 Ptpn11 Osbpl8 Stim1 Stk39 Ank3 Adcyap1r1 Edn1 Ctss Met Nfe2l2 Kif5b Snca
Bax Appl1 Gip Cxcl10 Stim2 P2ry6 Slc36a2 Itgb1 Adipoq Myo5a Atp7a Atp2a1 Ms4a1 Stac3 Prkcd Ins2 Il13 Ptger2 Ehd3 Gimap5 Agtr1a Arc Acsl1 Erbb3 Nherf1
Fxyd2 Plcg2 Cacna1d Slc26a4 C1qtnf12 Ifng Lrrc26 Cacng8 Kcnk3 Dpp6 C1qtnf2 F2rl3 Drd1 Ikbkb Wnk3 Capn3 Crebl2 Prkg1 Fxyd5 Npsr1 Flna Prkci Lhcgr Kcnq1 Igf1
Cacna1c Irs1 Rap1a Nherf2 P2rx5 Akt2 Bmp4 Kcnc2 Kcne1 Sorbs1 Wnk1 Plcg1 Slc34a1 Ptafr Ppp3cb Ednra Casq1 Alox5 Pdpk1 Cd4 Mef2a F2r Rapgef3 Oga Clip3
Repin1 Gpc3 Akap6 Wnk2 Trdn Sri Akt1 Slc7a5 Grin1 Bak1 Prss8 Aplnr Nedd4l Htr3a C3 Slc1a2 Klf15 Cracr2a Capn10 Rhoq Mapk14 Nppa Ace2 Car2 Gper1
Clec4b1 Amigo1 S100a1 Nipsnap2 Gimap3 Cltrn Cemip Ppp3r2 Cacng2 Ptprm Rgs7 Arhgef11 Acsl5 Kcnmb1 Grm6 Kcnh2 Fxyd1 Slc17a8 Lrrc52 Kcnn4 Cacnb3 Ank2 Cav1 Cacng4 Tcaf1
Ocln P2rx7 Kcnc1 Abl1 Ano6 Fgf14 Stac Fhl1 Snap25 Ppp3ca Wnk4 Xcl1 Kcnj2 Trpc1 Zdhhc7 Chp1 Cnksr3 Adrb2 Adipor2 Lrrc38 Cxcl9 Arl6ip1 Kcnip2 Rnasel Opn3
Trpc3 Strit1 Trpc6 Stac2 Irs2 Erbb4 Htr3b Azin2 Dnm2 Fxyd3 Vmp1 Azin1 Ntsr1 Cacna2d1 Agt Thy1 Asph G6pd2 Clcn2 Fxyd6 Cacnb4 Tesc Arf1 Erfe Ptger4
Slc26a6 Pou4f2 Cacnb2 Cx3cl1 Cacng3 Itln1 Oprk1 Braf

Exact source: GO:0034764
